# ESO51

Organism: Homo sapiens
Source: Harmonizome dataset COSMIC Cell Line Gene CNV Profiles
Set type: cell line
Association: gene-cell line associations by copy number variation of gene across cell lines
Measurement: copy number variation by microarray

cell line derived from -666 (Catalogue of Somatic Mutations In Cancer)

High copy number (17):
MDFIC, TES, TFEC, CFTR, CAV2, ASZ1, ST7-OT3, WNT2, CTTNBP2, ST7-AS2, CAV1, ST7, ST7-AS1, ST7-OT4, MET, CAPZA2, SNORA25

Low copy number (6):
ITGAV ACOT1 ZNF737 ZNF826P STS CES1P1
